Relations of Homo sapiens COPS2 in MSigDB transcription factor motif sets, through Pathway Commons

COPS2 has its expression controlled by CEBPD; E4F1; FOXN1; MAZ.